GO term: meiosis I spindle assembly checkpoint signaling
Species: Candida parapsilosis CDC317
Database: Gene Ontology annotations
Description: Any spindle assembly checkpoint that is involved in meiosis I.
Identifier: GO:1905318
Synonyms: meiosis I spindle assembly checkpoint
Parent terms: is a meiotic spindle assembly checkpoint signaling; is a negative regulation of meiosis I
Aspect: biological process
Evidence codes: IEA electronic annotation

Genes annotated directly (2):
- BUB1 (protein kinase): acts upstream of or within, IEA
- MAD2 (spindle checkpoint protein): acts upstream of or within, IEA
